Organism: Homo sapiens
Source: Enrichr library BioPlex 2017
Set type: proteins that physically interact with the named protein or belong to its complex
Resource: http://bioplex.hms.harvard.edu/

Genes (22):
- DDX52 (DExD-box helicase 52)
- DGCR8 (DGCR8 microprocessor complex subunit)
- H1-1 (H1.1 linker histone, cluster member)
- H1-2 (H1.2 linker histone, cluster member)
- H2AX (H2A.X variant histone)
- NPM1 (nucleophosmin 1)
- PPAN (peter pan homolog)
- RPL14 (ribosomal protein L14)
- RPL18 (ribosomal protein L18)
- RPL26L1 (ribosomal protein L26 like 1)
- RPL30 (ribosomal protein L30)
- RPL36AL (ribosomal protein L36a like)
- RPL37A (ribosomal protein L37a)
- RPL7 (ribosomal protein L7)
- RPS3A (ribosomal protein S3A)
- SRRM1 (serine and arginine repetitive matrix 1)
- TPM2 (tropomyosin 2)
- WDR46 (WD repeat domain 46)
- ZNF2 (zinc finger protein 2)
- ZNF624 (zinc finger protein 624)
- ZNF71 (zinc finger protein 71)
- ZNF808 (zinc finger protein 808)

Gene list: ZNF22
